L-homoserine transmembrane transport
Escherichia coli K-12, Gene Ontology annotations

The directed movement of homoserine, alpha-amino-gamma-hydroxybutyric acid, an intermediate in the biosynthesis of cystathionine, threonine and methionine, into, out of or within a cell, or between cells, by means of some agent such as a transporter or pore.

Identifier: GO:0042968
Parent terms: is a neutral amino acid transport; is a L-alpha-amino acid transmembrane transport
Aspect: biological process
Evidence codes: IBA biological aspect of ancestor; IDA direct assay; IMP mutant phenotype

Genes annotated directly (2):
- rhtA (L-threonine/L-homoserine exporter): acts upstream of or within, IDA PMID:12648727; IMP PMID:12648727
- rhtB (L-homoserine/L-homoserine lactone/L-threonine exporter): acts upstream of or within, IDA PMID:10386596; IMP PMID:10386596; IDA PMID:12111147 | involved in, IBA
